ZSCAN5B (zinc finger and SCAN domain containing 5B)
Homo sapiens, ChEA3 tissue library, urinary

Content: genes co-expressed with the factor in samples of this tissue

Co-expressed genes (300):
BRD9P1, OR5BR1P, CTD-2014N11.2, RP11-167P22.5, CTB-164L20.1, GP9, KRT19P3, IFNA5, RP1-69E11.3, PPBP, RBM22P12, LRRC38, NPM1P13, SFR1P2, OR10Q1, DIO3, MMP3, RP11-864G5.1, LY6G6F, KNOP1P5, RP11-56O18.1, RP11-588F10.1, RP11-680H20.1, RP11-288G3.3, RPL19P13,
PF4, VN1R65P, TCEAL4P1, IQCF5, MRPL42P2, USP9YP28, AC104698.2, RP4-560B9.4, RP11-151H2.1, KRT18P13, OR56A7P, RP11-113D6.9, PTP4A1P3, AC009518.2, GJA8, RP4-781L3.1, RP11-184B22.2, IL20, IFNA13, SUMO2P18, GCK, RPL12P45, RARS1P1, IFNWP5, RP1-49C23.1,
RP11-313H3.1, CLEC1B, RRM2P2, ASCL3, AP000593.6, CXCL8, CCNG2P1, SPMIP10, AC009477.7, RP11-62E14.2, GATA1, ST13P13, RP11-536C10.9, RP11-476B13.2, HPDL, RP11-172C16.5, KRT18P53, GHRH, SAPCD2P3, RP11-331F4.1, RHAG, BCL9P1, RPS3AP14, RP11-244N20.7, CHRNA6,
RPL6P21, DUSP5P2, AC026954.6, SALL4P7, RP1-313L4.4, RPSAP43, TRH, AC114755.5, RP11-252I14.1, GAL, TCERG1L, CKAP2P1, CD46P1, RP4-562J12.1, TCP11X3P, HAS2, RPSAP52, METTL21C, RP5-1099C19.2, OR11H6, RPL6P9, RP11-273P3.1, CXCL1P1, RPS20P32, RPSAP42,
AC131056.6, AC132479.4, IGKV2-26, TNFRSF8, SNRPFP3, OR7E110P, ATOH7, RAB33A, KCNF1, AC009518.3, KLF1, TCP11X2, PTX3, LARP7P1, KRT18P15, PFN1P12, RHCE, RPL31P15, AKR1D1P1, TRAV9-1, IFNA1, LIPF, TSPO2, RPL23AP80, PTGER2,
PRRX2, RP4-756H11.4, RSPO3, OR13D3P, AQP8, RPL7P34, RP11-281P11.1, RP11-697E2.10, FNDC3CP, HMGB3P17, HMGN1P9, RP11-510M2.8, CHIC2, RPL35AP3, PNO1, RP11-460E7.9, KRT18P61, LRRC37A14P, ART1, ANP32D, ASIC2, KLF4P1, PCDHB12, PCDHB7, ATP6V0CP3,
NUTM1, RPS3AP1, OR7E106P, MMP27, RP11-726G23.2, CENPVL3, PHB2P1, NGF, SLC9B1P4, RP1-196A12.1, RP5-878I13.2, TEX29, CXCL1, BCAS2P1, AC010525.5, CD1D, TNFRSF10D, REM1, NETO1, MBD3L1, OR7E37P, TXNP2, RP11-760D2.4, TCF15, TNFRSF4,
GCSHP2, ADORA2A, EIF1P5, RP1-288M22.1, AC011225.1, CTC-428G20.1, CTD-2571L23.9, ZIM2, RP13-228J13.6, RP11-622O11.5, TNFRSF12A, RP3-452M16.1, EEF1A1P20, GP1BB, RPL26P34, FJX1, RP11-7G12.1, CIMIP7, FAF2P1, EIF4EP3, IGFBP6, PRPH2, RPS26P11, CXCL3, YRDC,
ARL2BPP8, MROH8, RP11-181D18.4, ANKRD26P2, CTD-2021K4.1, EIF4EBP2P3, OR10A4, RP11-379B18.1, CXCL2, AC096775.2, ZNF92P2, TREML1, RP11-163O19.3, PLPP7, CTD-3107M8.1, YWHABP2, WNT2, OR7E46P, CCDC86, FOSL1P1, PCDHB19P, SLC25A6P6, ANKRD26P3, SRM, TMEM158,
TXNL1, DUSP14, SERP1, SMARCE1P7, RP11-57C13.5, CTD-2552B11.3, EIF5, DNLZ, RP11-485C11.1, NRG3, CTD-3162L10.5, CTD-2353N24.1, BZW1, TRMT112P6, SPATA9, NDUFA5P12, NPW, KRT18P52, RP4-718P11.1, KCNK9, RGS18, RP11-383J24.2, OR11G2, AC020983.5, DERL2,
RPA4, PKIG, DNAAF2, MTND4P25, DAMA-236L13.19, RPL7P40, TVP23CP2, RP11-446P9.1, ANXA5, PCDHB18P, DOCK11P1, ZNF840P, RP11-429O2.1, KCNG2, AC093166.4, PFN1, TTLL8, PHLDA2, PSMA2P2, NANOGNBP3, UBE2V1P8, RPS24P18, CSF3, NXT1, CCN2,
RP11-259P15.3, EMC8, AC013429.4, SOX30, AK6, VPREB1, THAP1, RP11-798K23.5, SFT2D3, RPL7P61, HMGB1P36, MMP21, RP11-112N19.2, BTNL2, KRT18P64, Z69890.1, RP11-57G10.1, FHL3, CTD-2017D15.1, TRMT61A, DNAI2, IQCJ-SCHIP1, APOL5, RP11-98P2.1, RP11-72I8.2
